Gene list: Mask-Like Facies
Species: Homo sapiens
Database: Harmonizome dataset DisGeNET Gene-Phenotype Associations
Description: A lack of facial expression often with staring eyes and a slightly open mouth. (Human Phenotype Ontology, HP_0000298)
Link: https://www.disgenet.org/browser/0/1/0/C0424448
Set type: phenotype
Association: gene-phenotype associations curated from genetic association studies
Measurement: genetic association by data aggregation from genome-wide association and other genetic association studies

Genes (56):
- ACTA1 (actin alpha 1, skeletal muscle)
- ADH1C (alcohol dehydrogenase 1C (class I), gamma polypeptide)
- ATP13A2 (ATPase cation transporting 13A2)
- ATP6AP2 (ATPase H+ transporting accessory protein 2)
- ATP6V1A (ATPase H+ transporting V1 subunit A)
- ATP7A (ATPase copper transporting alpha)
- ATXN2 (ataxin 2)
- DCTN1 (dynactin subunit 1)
- DMPK (DM1 protein kinase)
- DUX4 (double homeobox 4)
- FA2H (fatty acid 2-hydroxylase)
- FKTN (fukutin)
- FMR1 (fragile X messenger ribonucleoprotein 1)
- FRG1 (FSHD region gene 1)
- GBA1 (glucosylceramidase beta 1)
- GLUD2 (glutamate dehydrogenase 2)
- HSPG2 (heparan sulfate proteoglycan 2)
- ITPR1 (inositol 1,4,5-trisphosphate receptor type 1)
- KCNJ6 (potassium inwardly rectifying channel subfamily J member 6)
- KDM6A (lysine demethylase 6A)
- KMT2D (lysine methyltransferase 2D)
- MAPT (microtubule associated protein tau)
- MRE11 (MRE11 double strand break repair nuclease)
- MT-CO1 (mitochondrially encoded cytochrome c oxidase I)
- MT-CO2 (mitochondrially encoded cytochrome c oxidase II)
- MT-CO3 (mitochondrially encoded cytochrome c oxidase III)
- MT-ND1 (mitochondrially encoded NADH dehydrogenase 1)
- MT-ND4 (mitochondrially encoded NADH dehydrogenase 4)
- MT-ND5 (mitochondrially encoded NADH dehydrogenase 5)
- MT-ND6 (mitochondrially encoded NADH dehydrogenase 6)
- MTM1 (myotubularin 1)
- MYH3 (myosin heavy chain 3)
- NR4A2 (nuclear receptor subfamily 4 group A member 2)
- PABPN1 (poly(A) binding protein nuclear 1)
- PANK2 (pantothenate kinase 2)
- PAX6 (paired box 6)
- PDGFB (platelet derived growth factor subunit B)
- PDGFRB (platelet derived growth factor receptor beta)
- PIEZO2 (piezo type mechanosensitive ion channel component 2)
- PLXND1 (plexin D1)
- POLG (DNA polymerase gamma, catalytic subunit)
- PRNP (prion protein (Kanno blood group))
- RAP1A (RAP1A, member of RAS oncogene family)
- RAP1B (RAP1B, member of RAS oncogene family)
- REV3L (REV3 like, DNA directed polymerase zeta catalytic subunit)
- SLC20A2 (solute carrier family 20 member 2)
- SLC6A8 (solute carrier family 6 member 8)
- SMCHD1 (structural maintenance of chromosomes flexible hinge domain containing 1)
- SNCAIP (synuclein alpha interacting protein)
- TBP (TATA-box binding protein)
- TH (tyrosine hydroxylase)
- TK2 (thymidine kinase 2)
- TRIM32 (tripartite motif containing 32)
- UBA5 (ubiquitin like modifier activating enzyme 5)
- UBE3A (ubiquitin protein ligase E3A)
- WRN (WRN RecQ like helicase)
